microRNA set: GO0015186 l glutamine transmembrane transporter activity
Species: Homo sapiens
Database: miEAA, miRWalk GO mature

microRNAs (21):
hsa-let-7b-5p, hsa-miR-1226-3p, hsa-miR-124-3p, hsa-miR-125a-5p, hsa-miR-155-5p, hsa-miR-15b-5p, hsa-miR-16-5p, hsa-miR-192-5p, hsa-miR-193b-3p, hsa-miR-215-5p, hsa-miR-218-5p, hsa-miR-30a-5p, hsa-miR-320d, hsa-miR-324-3p, hsa-miR-331-3p, hsa-miR-335-5p, hsa-miR-34a-5p, hsa-miR-484, hsa-miR-615-3p, hsa-miR-758-3p, hsa-miR-877-3p
